Relations of Homo sapiens MIR152 in curated interaction databases, through Pathway Commons

MIR152 interacts with RIGI (BioGRID) [PMID 32513696].